# response to G1 DNA damage checkpoint signaling

Organism: Homo sapiens
Source: Gene Ontology annotations
Aspect: biological process
Evidence codes: TAS traceable author statement

A process that occurs in response to signals generated as a result of G1/S transition DNA damage checkpoint signaling.

Genes annotated directly (1):
- APAF1 (apoptotic peptidase activating factor 1): involved in, TAS PMID:18309324

Identifier: GO:0072432
Synonyms: mitotic cell cycle G1/S transition DNA damage checkpoint effector process; response to mitotic cell cycle G1/S transition DNA damage checkpoint signaling; response to signal involved in mitotic cell cycle G1/S transition DNA damage checkpoint
Parent terms: is a response to mitotic cell cycle checkpoint signaling; is a response to DNA damage checkpoint signaling
